# abolished protein localization to spindle pole body during karyogamy

Organism: Schizosaccharomyces pombe
Source: PomBase single-locus phenotype annotations

A cell phenotype in which the localization of a protein to the spindle pole body is abolished during karyogamy.

Genes whose perturbation gives this phenotype (1):
- dli1 (meiotic dynein intermediate light chain Dli1/Dil1): dli1delta (deletion, microscopy) PMID:25869666

Identifier: FYPO:0007999
Parent terms: is a abolished protein localization to meiotic spindle pole body
